Gene set: PMC5938282 F5
Species: Homo sapiens
Database: Enrichr library PFOCR Pathways 2023
Study: PMC5938282
Set type: genes read from a pathway figure of a published paper
Resource: https://pfocr.wikipathways.org/

Genes (12):
- GAPDH (glyceraldehyde-3-phosphate dehydrogenase)
- XYLT1 (xylosyltransferase 1)
- G6PDX
- ENO1 (enolase 1)
- GPI (glucose-6-phosphate isomerase)
- PTS (6-pyruvoyltetrahydropterin synthase)
- ENO2 (enolase 2)
- PIGQ (phosphatidylinositol glycan anchor biosynthesis class Q)
- GAPDH-PS15
- ENO1B
- HBD (hemoglobin subunit delta)
- G6PD (glucose-6-phosphate dehydrogenase)
